Organism: Saccharomyces cerevisiae S288C
Source: Gene Ontology annotations
Aspect: biological process
Evidence codes: IBA biological aspect of ancestor; IDA direct assay; IMP mutant phenotype; NAS non-traceable author statement

Genes annotated directly (7):
- RAD4 (Rad4p): involved in, NAS PMID:25562780
- RAD16 (DNA repair protein RAD16): involved in, IDA PMID:15177043; IMP PMID:15177043
- RAD23 (Rad23p): involved in, NAS PMID:25562780
- RAD10 (DNA repair protein RAD10): involved in, IDA PMID:8621533
- RAD14 (DNA repair protein RAD14): involved in, IDA PMID:8516285; IDA PMID:8621533; IBA
- RAD1 (ssDNA endodeoxyribonuclease RAD1): involved in, IDA PMID:8621533
- RAD7 (UV-damaged DNA-binding protein RAD7): involved in, IDA PMID:15177043; IMP PMID:15177043

Complexes and other annotated entities (2):
- Nucleotide excision repair factor 2 complex: involved in, NAS PMID:25562780
- Nucleotide-excision repair factor 1 complex: involved in, IDA PMID:8621533

GO term: nucleotide-excision repair, DNA damage recognition
The identification of lesions in DNA, such as pyrimidine-dimers, intrastrand cross-links, and bulky adducts. The wide range of substrate specificity suggests the repair complex recognizes distortions in the DNA helix.
Identifier: GO:0000715
Parent terms: is a chromosome organization; part of nucleotide-excision repair
